increased basal metabolism
Mus musculus, Mouse Genome Informatics, Mammalian Phenotype annotations of single-gene genotypes

increase in heat production of an organism at the lowest level of cell chemistry in an inactive, awake, and fasting state

Identifier: MP:0008965
Synonyms: increased basal metabolic rate; increased heat production
Parent terms: is a abnormal basal metabolism

Genes whose perturbation gives this phenotype (28):
- Tbc1d1 (TBC1 domain family, member 1): Tbc1d1<Gt(E140H06)Wrst>/Tbc1d1<Gt(E140H06)Wrst> PMID:23892475
- Ppp1r3g (protein phosphatase 1, regulatory subunit 3G): Ppp1r3g<tm1Nju>/Ppp1r3g<tm1Nju> PMID:27815211
- Fto (FTO alpha-ketoglutarate dependent dioxygenase): Fto<tm1Urt>/Fto<tm1Urt> PMID:19234441
- Brd2 (bromodomain containing 2): Brd2<Gt(RRT234)Byg>/Brd2<+> PMID:19883376
- Mark2 (MAP/microtubule affinity regulating kinase 2): Mark2<tm1Hpw>/Mark2<tm1Hpw> PMID:17372192
- Etfbkmt (electron transfer flavoprotein beta subunit lysine methyltransferase): Etfbkmt<em1Yshk>/Etfbkmt<em1Yshk> PMID:29352221
- Hif1an (hypoxia-inducible factor 1, alpha subunit inhibitor): Hif1an<tm1.2Rsjo>/Hif1an<tm1.2Rsjo> PMID:20399150
- Gdf3 (growth differentiation factor 3): Gdf3<tm1Zuk>/Gdf3<tm1Zuk> PMID:19008465
- Gnas (GNAS complex locus): Gnas<tm2Jop>/Gnas<+> PMID:22215617
- Akt1 (Akt serine/threonine kinase 1): Akt1<tm1Mbb>/Akt1<tm1Mbb> PMID:22037765; Akt1<tm2.1Mbb>/Akt1<tm2.1Mbb> PMID:22037765
- Itprid2 (ITPR interacting domain containing 2): Itprid2<tm1Sawa>/Itprid2<tm1Sawa> PMID:19156225
- Gfra2 (glial cell line derived neurotrophic factor family receptor alpha 2): Gfra2<tm1Msa>/Gfra2<tm1Msa> PMID:12952919
- Dll1 (delta like canonical Notch ligand 1): Dll1<m1Mhda>/Dll1<+> PMID:19562077; Dll1<tm1Gos>/Dll1<+> PMID:19562077
- Arrdc3 (arrestin domain containing 3): Arrdc3<Gt(CSE151)Byg>/Arrdc3<+> PMID:21982743
- Vgf (VGF nerve growth factor inducible): Vgf<tm1Srjs>/Vgf<tm1Srjs> PMID:10433265
- Synm (synemin, intermediate filament protein): Synm<tm1.1Ics>/Synm<tm1.1Ics> PMID:25179606
- Mpzl3 (myelin protein zero-like 3): Mpzl3<tm1Tacz>/Mpzl3<tm1Tacz> PMID:23715724
- Arv1 (ARV1 homolog, fatty acid homeostasis modulator): Arv1<tm1.2Radr>/Arv1<tm1.2Radr> PMID:26479315; Arv1<tm1.2Geno>/Arv1<tm1.2Geno> PMID:29491146
- Kcna3 (potassium voltage-gated channel, shaker-related subfamily, member 3): Kcna3<tm1Gvd>/Kcna3<tm1Gvd> PMID:12588802
- C1qtnf2 (C1q and tumor necrosis factor related protein 2): C1qtnf2<tm1Lex>/C1qtnf2<tm1Lex> PMID:31439668
- Tafa1 (TAFA chemokine like family member 1): Tafa1<tm1(KOMP)Vlcg>/Tafa1<tm1(KOMP)Vlcg> PMID:31689372
- Cnot6l (CCR4-NOT transcription complex, subunit 6-like): Cnot6l<tm1Tya>/Cnot6l<tm1Tya> PMID:30926667
- Acer1 (alkaline ceramidase 1): Acer1<tm1a(EUCOMM)Wtsi>/Acer1<tm1a(EUCOMM)Wtsi> PMID:27126290
- Ncor1 (nuclear receptor co-repressor 1): Ncor1<tm1Laz>/Ncor1<tm1Laz> PMID:19037247
- Htr2c (5-hydroxytryptamine (serotonin) receptor 2C): Htr2c<tm1Knk>/Y PMID:19036977
- Tgfb1 (transforming growth factor, beta 1): Tgfb1<tm1Mki>/Tgfb1<tm1Mki> PMID:23503843
- Ptpn1 (protein tyrosine phosphatase, non-receptor type 1): Ptpn1<tm1Bbk>/Ptpn1<tm1Bbk> PMID:10891488
- Creb3 (cAMP responsive element binding protein 3): Creb3<Gt1Mbac>/Creb3<+> PMID:35637262
